Gene list: LINC02286
Species: Homo sapiens
Database: Enrichr library lncHUB lncRNA Co-Expression
Set type: genes whose expression correlates most with the named gene across public RNA-seq samples
Resource: https://amp.pharm.mssm.edu/lnchub/

Genes (100):
EXD1, CITED2, DIO2, SYTL3, PRTG, JUN, C22orf39, IPCEF1, CPQ, TPMT, TG, HIRA, IRGC, SEMA3D, PLA2R1, HHEX, OR8D2, TSHR, PAX8, ID4, SLC26A7, PKHD1L1, C16orf78, PRM2, OR2A1,
SLC26A4, MTCH1, CLIC3, PRM1, MEP1B, SCP2D1, SLC25A29, ACTL7B, ZMAT4, FBF1, TEX38, CETN1, EGR2, ACTL7A, LRRC2, CIMIP4, BPIFA3, ZPBP, TXNDC8, INPP5J, MPPED2, CABP7, MATN2, PBX4, IYD,
LIPG, C16orf46, TBX22, CRYBG3, PLPP3, OTOS, RSPH6A, SORBS2, IQCF3, RGS16, ADIG, PRM3, ENTREP1, ISM1, RGS8, IFTAP, WSCD2, PDE8B, GIPR, LPCAT2, P3R3URF, TRMT9B, CYLC2, FOXE1, ZC2HC1C,
PDHA2, KHDRBS2, MT1F, AFAP1L2, ZBED2, SDC2, LRRC74A, TPO, CLN5, KIF2B, HMGB4, BOD1L2, ZNF804B, GK2, PLEKHH1, DRC11, CCDC70, RIOX2, ACTL9, TXNL1, GRIN2C, TEX44, ZNRF4, PRR30, UBQLN3
